Organism: Homo sapiens
Source: Harmonizome dataset GeneRIF Biological Term Annotations
Set type: biological term
Association: gene-biological term associations from literature-supported statements describing functions of genes
Measurement: association by literature curation

Genes (256):
ABCB1, ACTL7A, AHR, AHRR, AKT1, ALOX15, AMH, AMHR2, APOA1, APOB, APOE, AR, AURKC, AVEN, AZF1, BDNF, BIRC5, BMP15, BRCA1, BRCA2, BRDT, BUB1, C3, C5, C9,
CACNA1G, CACNA1H, CALCRL, CATSPER1, CCL2, CCL5, CD9, CDC25A, CDH1, CDY1, CFI, CFTR, CGA, CGB3, CLOCK, COMT, CREM, CRISP2, CST3, CSTF2T, CTLA4, CYP17A1, CYP19A1, CYP1A1, CYP1B1,
CYP21A2, CYP2B6, DAZ1, DAZ2, DAZ4, DAZL, DCXR, DDX25, DICER1, DKKL1, DMRT1, DNAH1, DNMT3A, DNMT3L, DROSHA, EGR4, EIF5A2, EPHX1, EPHX2, EPPIN, ESR1, ESR2, ETV5, F5, FAS,
FATE1, FCGR3A, FCRL3, FGF8, FKBP6, FMN2, FMR1, FOXL2, FOXP3, FSHB, FSHR, GAMT, GANAB, GDF9, GGN, GHRL, GHSR, GPX3, GPX4, GREM1, GSTK1, GSTM1, GSTP1, GSTT1, GTF2A1L,
H19, H2BW1, HABP2, HFE, HLA-DQA1, HMGB1, HOXA10, HOXA11, HSP90AB1, HSPA2, HSPB1, HSPD1, IFNG, IGF2, IGF2R, IL10, IL11, IL17A, IL1A, IL1B, IL1R1, IL1R2, IL1RN, IL6, IL6R,
IL6ST, ING2, INS, INSL3, ITGA1, ITGA4, ITGA5, ITGA6, ITGAV, ITGB1, ITGB3, KIF2C, LEP, LHB, LHCGR, LIF, LIG4, LIPE, LMNA, LOXL4, MBL2, MDM2, MICA, MIF, MLH3,
MMP2, MMP9, MOV10L1, MSH5, MSMB, MTHFR, MTR, MTRR, MUC1, MUC2, MUC4, NAT2, NCAM1, NCR1, NFE2L2, NFKB1, NLRP3, NLRP5, NOS3, NXF2, OAZ3, OGG1, OR1D2, OXT, OXTR,
PACRG, PAEP, PCLAF, PCSK5, PDIA3, PEPD, PGR, PIWIL1, PIWIL2, PLAU, PLCZ1, POLG, PON1, PON2, PRDM9, PRL, PRM1, PRM2, PRM3, PRSS21, PTGDS, PTGS2, PTPN1, PUM2, PYGO2,
RABL2A, RAG1, REC8, SCARB1, SEMG1, SEMG2, SEPTIN12, SERPINE1, SGK1, SHBG, SLC19A1, SLC26A8, SLC6A8, SNRPN, SOD2, SOX11, SPAG16, SPATA16, SPATA9, SPO11, SPP1, SRY, STAT3, TAF1, TAF7L,
TBC1D20, TFF3, TGFB1, TGFB2, TIMP1, TLR4, TNF, TNFSF10, TNFSF13B, TNP1, TNP2, TP53, TRO, TSPY1, TSPYL1, TSSK2, TSSK4, TSSK6, TXNDC2, TYK2, UBE2B, USP26, USP9Y, VDAC2, VEGFA,
XPA, XPC, YBX2, ZP1, ZP2, ZP3

Gene list: infertility
Inability to reproduce after a specified period of unprotected intercourse. Reproductive sterility is permanent infertility. (Experimental Factor Ontology, EFO_0000545)
